# retinoid metabolic process

Organism: Danio rerio
Source: ZFIN single-gene phenotypes, by affected structure or process
Aspect: biological process

The chemical reactions and pathways involving retinoids, any member of a class of isoprenoids that contain or are derived from four prenyl groups linked head-to-tail. Retinoids include retinol and retinal and structurally similar natural derivatives or synthetic compounds, but need not have vitamin A activity.

Genes whose perturbation gives this phenotype (1):
- stra6 (signaling receptor and transporter of retinol STRA6): (disrupted) AB/TL + MO1-stra6 ZDB-PUB-080309-28; (disrupted) AB/TL + MO2-stra6 ZDB-PUB-080309-28

Further genes annotated to more specific terms (3):
- cobll1a (cordon-bleu WH2 repeat protein like 1a)
- cyp26b1 (cytochrome P450 family 26 subfamily B member 1)
- zic1 (zic family member 1 (odd-paired homolog, Drosophila))

Identifier: GO:0001523
Synonyms: retinoid metabolism
Parent terms: is a diterpenoid metabolic process
Child terms with annotated genes: retinoic acid metabolic process (3)
